histone H3K36 methyltransferase activity
Candida tropicalis MYA-3404, Gene Ontology annotations

Catalysis of the reaction: S-adenosyl-L-methionine + histone H3 L-lysine (position 36) = S-adenosyl-L-homocysteine + histone H3 N6-methyl-L-lysine (position 36). This reaction is the addition of a methyl group to the lysine residue at position 36 of the histone H3 protein.

Identifier: GO:0046975
Synonyms: histone H3K36 methylase activity; histone lysine N-methyltransferase activity (H3-K36 specific); histone methylase activity (H3-K36 specific); histone methyltransferase activity (H3-K36 specific); histone-H3K36 methyltransferase activity
Parent terms: is a protein-lysine N-methyltransferase activity; is a histone H3 methyltransferase activity
Aspect: molecular function
Evidence codes: IEA electronic annotation

Genes annotated directly (1):
- SET2 (histone methyltransferase): enables, IEA
